# cellular response to topologically incorrect protein (GO:0035967)

Organism: Saccharomyces cerevisiae
Source: YeastEnrichr library GO Biological Process 2018
Set type: genes annotated to a Gene Ontology biological process

Genes (15):
KAR2, SSA2, SSQ1, ECM10, YHB1, LHS1, SSB2, SSZ1, SSC1, SSA1, IML2, SSA3, SSB1, SSA4, TMC1
